ZFP64 (ZFP64 zinc finger protein)
Homo sapiens, ChEA3 tissue library, lymphatic

Content: genes co-expressed with the factor in samples of this tissue

Co-expressed genes (300):
TRIM5, NKIRAS2, VANGL1, LIMS3, TRIM37, PGM2L1, ALS2, FBXL2, BMAL2, PAFAH1B2, POLR3A, SCN5A, MYLK2, ZC3HAV1L, SLC12A2, HES2, SUV39H2, APLP2, MARCHF3, SANBR, GALNT6, NALCN, PDCD6IPP2, ANXA2, SLC4A11,
PCDHGA11, MIR1915HG, BCL10, SQLE, ARHGEF28, ADORA2B, GBE1, RPSAP52, EPHB2, RP11-613M10.8, EXOC6, CENPI, BFAR, PDP1, FADS1, LIMS1, SCRN1, PNPT1, TMEFF1, PHACTR2, RAI14, FAM124B, SLC24A1, ANGPT2, JUP,
ANLN, SLC35E4, ZDHHC13, E2F7, ENKUR, NF2, SKIDA1, PCDHGB4, GABBR2, PRXL2A, ZNF48, TMX2P1, NRAS, RP11-15J10.8, SEPTIN11, COPB2, UGGT1, PXDN, ZDHHC16, PPFIBP1, RTL10, CDH5, HOXD1, ULBP3, TNPO1,
FBXL18, ZSWIM1, EFEMP1, BTBD10, ARHGAP18, ATF6, AFAP1L1, CRIM1, DENND2C, VIPAS39, NUDCD1, NALF1, MACF1, TPM4, UTRN, SH3TC2, SLFN12, AGPAT5, UTP20, FGD5P1, USP13, ITGA2, PRR11, BCAT1, GAS2L3,
TRUB2, CUL2, CYP51A1, ADAM17, AK5, LAMA4, P4HA3, GCNT2, ARSJ, ADRB1, PECAM1, ICMT, COL4A1, RP1L1, TGFBRAP1, WDFY1, STT3A, CSE1L, ZDHHC14, VPS35L, SEMA3A, PRSS12, BACE2, NOVA2, CEP55,
MYOF, TRIP13, HTR1B, APC, CASP10, TFPI, SLC6A17, ZNF221, ARL10, CXADR, DDX52, TXNDC5, RNF152, MSANTD3, MOV10L1, WDR36, ECT2, FJX1, KIF3C, ASCC3, EFTUD2, IGF2BP2, TMTC3, EFNA5, TM4SF18,
PTPN14, EPHX4, SRFBP1, SACK1D, ABRAXAS2, RP11-115L11.1, LRRTM2, PALM2AKAP2, GALNT10, ARFGEF1, PAQR3, SPIRE1, MYH10, COA7, STIL, NECTIN3, STK32B, THBS1, CYP26C1, GTF2E1, OXCT2P1, KIFBP, NRARP, MEX3D, GREB1L,
RPN1, RP11-544M22.13, KCNIP1, MARCKS, LRRC57, SRBD1, FAM234B, MFAP3, CFAP58, ZNF724, AGPS, NRP2, KIF20A, TNFRSF21, YME1L1, DPY19L1, SPRED3, KCTD8, RBM17P2, LIMS4, CRPPA, YES1, TPGS2, KLHL9, ZYG11B,
CTNND1, ZNF557, ZNF620, ST6GALNAC3, PXMP4, AADACP1, GCNT2P1, F2R, FRMD8, APP, BZW1P2, PIGN, VMA21, SLC7A14, AP3M1, AP005901.1, RGS20, CACNG6, AC111155.1, RPP40, SLC9A4, SLC35D4, VIRMA, PML, AKAP12,
CALR, NAA25, GPR143, TM9SF1, VPS18, AC003080.4, SPC24, PURG, RPP25, LSM11, PIEZO2, DDAH1, PDPN, DOCK4, N4BP3, AWAT2, CYP2AC1P, PDE8A, WIPI1, FAM171A2, B3GLCT, ZNRF2P1, MCFD2, TSN, RANBP17,
CCDC188, AC073621.2, NBAS, DTX3L, FNDC3B, NHSL1, CCDC15, MAP7D3, ANAPC1, RP3-468K18.5, NYAP1, AC073109.2, SNX12, PLEKHA8, RHOQP1, PIR, NSUN4, STRIP2, GJA1, ELAPOR2, ADAMTS18, RPE, APELA, PREX2, NLN,
CALU, TMEM185B, ANKRD17, ZFYVE9, GARRE1, KDR, SLC4A8, ANXA2P2, OPA3, PRSS23, TRIP12, ZXDA, TMEM217, GLB1, RASGRP3, ZSWIM5, MYO5A, OTOF, DHX32, ZFHX4, ABCE1, GFM1, CTNNA1, PLSCR4, ALPK3
